Organism: Homo sapiens
Source: ChEA3 tissue library, hematopoietic
Content: genes co-expressed with the factor in samples of this tissue

Co-expressed genes (300):
RP11-144O23.8, AL022578.1, FNDC7, RPL7P28, IGHD2-15, RP11-551G24.2, PRPF38AP2, IMPA1P1, ATP6V1G1P6, PTDSS2, SLC10A5P1, RPL5P34, METRN, MEMO1P1, RPL18P10, ACTR8, RPS2P1, MEP1B, RNF26, AC013439.4, GOLGA6L2, RPL17P40, RP11-673D15.9, PELO, CDKN3,
MORN5, ZFAND4, RBM22P1, RAD21L1, RP11-507F16.1, CYP3A54P, RP11-25D10.1, AP000350.8, RP11-684B2.5, MRPS6P4, RP3-354J5.3, RP11-57B24.2, OR5M2P, ADCY5, AC008746.9, PDLIM1P2, SIGLEC29P, RP11-69M1.1, CCDC70, ATP6V0CP1, RP11-866E20.1, CTC-559E9.9, GRAMD4P1, HSPD1P8, RP4-675G8.3,
MRPL42P3, RP11-15E1.4, RP11-140K17.2, KRT18P56, TCHHL1, OR4B1, OR56A3, VTI1BP3, RIPPLY1, SIGLEC15, LCT, KRT18P68, RP11-552E4.2, AC004987.10, TESK1, RABEPK, TULP3P1, RP1-229K20.8, VN1R8P, CALR3, BET1P1, PRAMEF34P, RP11-731D1.1, APOBEC4, OR10R2,
PIEZO1P2, OR13Z3P, RP11-511I11.2, OR4B2P, RP5-1065J22.2, CAMK2A, TSSK1A, OR7G3, FOXK2, RNASE9, SLC5A5, RNF133, CTC-559E9.12, RNF123, AP000593.5, IGLVIV-65, RAD23BP3, ZNF721, FXYD6P2, PHLDB1, ENPP7, AC012306.2, SSX11P, FRMPD2B, AC004824.1,
AC004824.2, RP5-1119A7.11, ABC7-481722F1.1, ACTN4P1, GLYCAM1, AC010240.3, GFRA3, RP11-448N11.2, RPL23AP56, SLC25A3P2, KCNQ1, ABCF2P1, ANKK1, TSSK6, CCDC63, RMI2, RP11-339B21.8, EMC8, RBM44, ZUP1, IFNWP9, ESX1, EIF2S2P5, NAT9, SAMD1,
OR4F14P, PCK2, RP11-294O2.1, TDRD9, SLC25A14, AC098826.5, RP5-1087E8.2, SDR16C6P, RP3-472M2.2, HARBI1, CHD5, SMARCE1P4, POTEM, LRRC37A14P, GSC2, SIM1, RP11-546B8.1, MSRB2, FAT1P1, METTL17, PRRG4, KIF18BP1, RP11-648M2.1, RPS18P1, SNIP1,
TIMM22, NCAN, OR7E4P, MYO1H, NDUFB11P1, FRMD8P1, KCNJ18, RP11-639F1.1, SOAT2, ZSWIM6, RPL9P16, RP11-297K7.1, PPP1R1A, RP11-414C16.1, ARMC8P1, SOCS5, ABHD14A-ACY1, TAFA3, TNFRSF1A, REXO4, ECE2, CXXC1, AC006335.11, CCIN, GLDCP1,
PPP1R26P1, RP11-466F5.3, RP11-639F1.2, DDX19B, RP11-343C2.7, XKRX, AC006483.5, RP11-326A13.3, RP11-8J9.5, GTF2E1, TRAV8-6, BNIP3P4, CLRN1, MBL2, XRCC4, NUCLEOLINP1, RP11-431K24.2, RP11-613G13.1, RP11-169K17.2, RP3-382I10.7, PPP3R2, GIP, RP11-109N23.5, RP11-810O3.2, MESTP2,
NUP155, TMOD4, SNX14, NHSL1, ATG13, PCSK1, ATP5F1EP1, IP6K3, TMEM183A, PRAMEF14, RP1-232L24.2, RP1-95L4.2, RP11-680E19.2, RPL21P136, PHF12, CLCA2, HNRNPA1P27, NLRP13, OR2AM1P, FOLH1B, LL0XNC01-131B10.2, CPXM2, C9orf153, ZFYVE9P1, SHCBP1,
PRSS40A, MED15P7, USP8, NUDT12, RP11-651J20.1, TSSK1B, AFM, UMPS, FTLP1, CIR1P2, LIPG, AC005255.5, AC009502.1, RHOJ, COQ2, MDC1, RNF183, ENSAP1, GS1-531I17.2, TNR, AC091492.2, WFDC1, FCHSD2, EIF4BP2, YIF1A,
FBXW8, RP4-730K3.3, RANP7, AC007389.1, CH507-145C22.2, RP11-131O15.2, RP11-603B24.2, KICS2, OR8T1P, RP11-974F13.1, SCDP1, MYOZ3, GLCE, DNAJB5, AC083939.1, RP11-481K16.2, RP11-529K1.3, ACTR5, KATNBL1P4, OTUD7B, RP11-552E4.5, SUMO1P3, CACNG8, RP11-241J12.3, F2RL1,
HPDL, HYAL4, HTRA3, RP11-89K10.2, NR1D1, STARD4, NFXL1, TBX6, BCL7C, PVR, ERCC4, GUCY2EP, RPL30P5, CACYBP, CTD-3051L14.13, EIF4BP4, TADA1, G6PC3, MYPN, PRR35, AC005281.1, GGN, ARL3, VN1R21P, HMGN2P40

Transcription factor: VSX2 (visual system homeobox 2)
